Phenotype: surstylus
Species: Drosophila melanogaster
Database: FlyBase phenotype annotations (phenotypic class, or the anatomical structure affected)
Description: Paired hook-shaped sclerotized lobe that extends ventrally from the subepandrial sclerite and surrounds the phallus. It contains 25 thorn-like bristles (surstylar teeth) in a curved band and one long surstylar bristle at the end.
Identifier: FBbt:00004843
Synonyms: clasper; coxopodite; forceps; inner lobe of tergite 9; primary clasper
Parent terms: is a abdominal tergite; is a periphallic sclerite
Child terms with annotated genes: surstylar tooth (1); surstylar long bristle (2)

Genes whose perturbation gives this phenotype (14):
- dac (dachshund): dac<3> PMID:11290302
- cos (costa): cos<V1> PMID:27747421; cos<V5> PMID:27747421
- hth (homothorax): hth<Meis1-P2> (somatic clone) PMID:11152632
- smo (smoothened): smo<3> (somatic clone) PMID:10446270
- dpp (decapentaplegic): dpp<αTub84B.PZ> PMID:9799432
- Pka-C1 (Protein kinase, cAMP-dependent, catalytic subunit 1): Pka-C1<B3> PMID:9006081
- ken (ken and barbie): ken<1> PMID:8244010
- wg (wingless): wg<l-16> PMID:9006081; wg<l-17> PMID:9006081
- Abd-B (Abdominal B): Abd-B<unspecified> (cell autonomous, somatic clone) PMID:11152632
- en (engrailed): en<59> (somatic clone) PMID:6152896; en<57> (somatic clone) PMID:6152896; en<3> PMID:6418586; 5 more
- sx (sexcombless): sx<1> PMID:17248233
- Poxn (Pox neuro): Poxn<ΔM22-B5> PMID:12421707
- dsx (doublesex): dsx<hs.PF> (heat sensitive) PMID:8416836
- sim (single-minded): sim<J1-47> PMID:12221007

Further genes annotated to more specific terms (1):
bi
